# POLR2G (RNA polymerase II subunit G)

Organism: Homo sapiens
Source: RegNetwork

Targets (12):
- ATF7IP (activating transcription factor 7 interacting protein)
- EWSR1 (EWS RNA binding protein 1)
- POLR2A (RNA polymerase II subunit A)
- POLR2C (RNA polymerase II subunit C)
- POLR2D (RNA polymerase II subunit D)
- POLR2E (RNA polymerase II, I and III subunit E)
- POLR2F (RNA polymerase II, I and III subunit F)
- POLR2G (RNA polymerase II subunit G)
- POLR2H (RNA polymerase II, I and III subunit H)
- TAF15 (TATA-box binding protein associated factor 15)
- VHL (von Hippel-Lindau tumor suppressor)
- WHR1 (winged helix repair factor 1)
